# organizing

Organism: Homo sapiens
Source: Harmonizome dataset GeneRIF Biological Term Annotations
Set type: biological term
Association: gene-biological term associations from literature-supported statements describing functions of genes
Measurement: association by literature curation

Genes (34):
CDH1, CD46, TP53, AURKB, LALBA, FBLN5, CD209, ARHGDIB, CEP192, ABL1, TRIP10, FLNA, SQSTM1, NUF2, CCP110, MUC2, EGFR, BCL2, CD28, L1CAM, RUNX2, YBX1, CDH11, BSN, PIP5K1B,
MPDZ, NDC80, AKAP5, DSN1, PLK1, DYNLL1, STIP1, TNC, NEURL4
